GO term: 10-formyltetrahydrofolate catabolic process
Species: Mus musculus
Database: Gene Ontology annotations
Description: The chemical reactions and pathways resulting in the breakdown of 10-formyltetrahydrofolate, the formylated derivative of tetrahydrofolate.
Identifier: GO:0009258
Synonyms: 10-formyl-THF catabolic process; 10-formyl-THF catabolism; 10-formyltetrahydrofolate breakdown; 10-formyltetrahydrofolate catabolism; 10-formyltetrahydrofolate degradation
Parent terms: is a 10-formyltetrahydrofolate metabolic process; is a folic acid-containing compound catabolic process; is a dicarboxylic acid catabolic process
Aspect: biological process
Evidence codes: IBA biological aspect of ancestor; IEA electronic annotation; IMP mutant phenotype; ISO sequence orthology

Genes annotated directly (3):
- Aldh1l1 (aldehyde dehydrogenase 1 family, member L1): involved in, IMP PMID:31624291; IEA; IBA; ISO
- Aasdhppt (aminoadipate-semialdehyde dehydrogenase-phosphopantetheinyl transferase): acts upstream of positive effect, ISO
- Aldh1l2 (aldehyde dehydrogenase 1 family, member L2): involved in, IMP PMID:33168096; IEA; IBA; ISO
